SAGA-type complex
Rattus norvegicus, Gene Ontology annotations

A histone acetyltransferase complex that acetylates nucleosomal histones H2B, H3, or H4 and is required for the expression of a subset of Pol II-transcribed genes. This complex includes the acetyltransferases GCN5/KAT2A or PCAF/KAT2B, several proteins of the ADA, SGF and SPT families, and several TBP-associate proteins (TAFs).

Identifier: GO:0070461
Synonyms: SAGA family complex
Parent terms: is a histone acetyltransferase complex
Child terms with annotated genes: SAGA complex (22); transcription factor TFTC complex (15); SLIK (SAGA-like) complex (2); ATAC complex (14)
Aspect: cellular component
Evidence codes: IBA biological aspect of ancestor; IEA electronic annotation; ISO sequence orthology; ISS sequence or structural similarity

Genes annotated directly (7):
- Atxn7l3 (ataxin 7-like 3): part of, IEA
- Tada1 (transcriptional adaptor 1): part of, IEA
- Tada2b (transcriptional adaptor 2B): part of, IBA; IEA; ISO
- Eny2 (ENY2, transcription and export complex 2 subunit): part of, IEA
- Sgf29 (SAGA complex associated factor 29): part of, ISS; ISO
- Supt20h (SPT20 homolog, SAGA complex component): part of, ISO
- Tada2a (transcriptional adaptor 2A): part of, IBA

Further genes annotated to more specific terms (30):
- Dr1 (down-regulator of transcription 1)
- ENSRNOG00000068380
- Kat14 (lysine acetyltransferase 14)
- Kat2a (lysine acetyltransferase 2A)
- Kat2b (lysine acetyltransferase 2B)
- Map3k7 (mitogen activated protein kinase kinase kinase 7)
- Mbip (MAP3K12 binding inhibitory protein 1)
- Pole3 (DNA polymerase epsilon 3, accessory subunit)
- Pole4 (DNA polymerase epsilon 4, accessory subunit)
- Supt20hl1 (Supt20h like 1)
- Supt20hl2 (SUPT20H like 2)
- Supt3h (SPT3 homolog, SAGA and STAGA complex component)
- Supt7l (SPT7 like, STAGA complex subunit gamma)
- Tada3 (transcriptional adaptor 3)
- Taf10 (TATA-box binding protein associated factor 10)
- Taf12 (TATA-box binding protein associated factor 12)
- Taf2 (TATA-box binding protein associated factor 2)
- Taf4 (TATA-box binding protein associated factor 4)
- Taf5 (TATA-box binding protein associated factor 5)
- Taf5l1 (TATA-box binding protein associated factor 5 like 1)
- Taf6 (TATA-box binding protein associated factor 6)
- Taf6l (TATA-box binding protein associated factor 6 like)
- Taf7 (TATA-box binding protein associated factor 7)
- Taf9 (TATA-box binding protein associated factor 9)
- Taf9b (TATA-box binding protein associated factor 9b)
- Trrap (transformation/transcription domain-associated protein)
- Usp22 (ubiquitin specific peptidase 22)
- Wdr5 (WD repeat domain 5)
- Yeats2 (YEATS domain containing 2)
- Zzz3 (zinc finger, ZZ-type containing 3)
